# Desmosterolosis

Organism: Homo sapiens
Source: Enrichr library Rare Diseases AutoRIF ARCHS4 Predictions
Set type: genes associated with a disease
Resource: https://amp.pharm.mssm.edu/geneshot/

Genes (200):
APOH, ZDHHC5, BAAT, PCSK9, ABCB6, CD276, HMGCR, PC, ASAP3, RCC2, PTPRF, CDK16, AGT, MSMO1, ITIH2, NHSL3, ITIH3, CPN2, NOP9, SERPINA11, ACAT2, PCK2, SMARCD1, CNOT12, FADS2,
VTN, F7, CDC42BPG, ELOVL5, RAB17, UBA1, JUP, SCARB1, SLC4A2, PANK3, PROC, C4A, TKT, HSD17B4, GANAB, DDB1, SEMA4G, NACC1, F5, GPC3, ABCG8, F2, CAMSAP3, FGA, MST1P2,
EPS8L2, NECTIN2, CLDN1, ACSL3, PLXNB2, APOC4-APOC2, LSR, PRODH2, ACLY, TSKU, ALDH3A2, STAU1, LRRC8A, ASGR2, TTLL12, TMEM97, TRIM28, CLUH, PAH, ASGR1, UBFD1, NOMO1, ILF3, ADIPOR2, SERPINF2,
APEH, MST1, AMBP, GCN1, MLEC, SLC39A7, AHSG, GTF3C1, F11, SCD, AK4, SHMT1, SERPINA1, LGR4, PDIA6, GAA, HDGF, RAD23B, SERPINA5, SERPIND1, GPT2, LONP1, IDI1, LRP5, CPB2,
CFB, UGT2B10, CTNND1, JPT2, GJB1, P4HB, PRRC2A, DAG1, FDFT1, PGD, SLC38A3, HPD, SLC31A1, ALDH4A1, SMARCA1, GLDC, PDIA4, SLC1A5, ORM2, TMPRSS6, C2, SLC6A8, IDH1, SREBF2, PYCR1,
TUBB, SDC1, EIF3C, AHCY, EIF4G1, ALB, F11R, UPF1, PCYT2, DHCR7, CERS2, TF, SQLE, HMGCS1, ACSS3, POR, MAT1A, NDST1, SURF4, HSPD1, TMEM63B, SEC61A1, ESRP2, FADS1, PTBP1,
MOGS, CTNNA1, GLUD1, ADH6, EPHB4, BAG6, ATRN, FGFR4, QPRT, SERPINA4, FGL1, FDPS, APOC1, SLC26A1, IGF2BP1, MVD, PCNX3, DUSP9, SERPINC1, HYOU1, PBX2, FASN, CBS, SLC25A1, FGB,
FTCD, FGG, LSS, SERPINA7, NFE2L1, HDLBP, TRAF7, NR5A1, HYAL1, ACSS2, C5, COL18A1, RRBP1, MGAT4B, SULT2A1, EPHX1, LDLR, ORM1, ITIH1, CYP51A1, SLC39A14, SMG5, TM9SF4, HPN, SACK1H
